Organism: Mus musculus
Source: miEAA, miRPathDB GO Biological process mature

microRNAs (3):
- mmu-miR-142a-5p
- mmu-miR-186-5p
- mmu-miR-2861

microRNA set: muscle contraction
